# US9108950, 1

Organism: Homo sapiens
Source: Probes & Drugs

Targets (9):
- HTR2A (5-hydroxytryptamine receptor 2A): biochemical pActivity 7.46
- GSK3B (glycogen synthase kinase 3 beta): biochemical pActivity 5.92
- MAPK14 (mitogen-activated protein kinase 14): biochemical pActivity 7.22
- SYK (spleen associated tyrosine kinase): biochemical pActivity 6.48
- MAPK12 (mitogen-activated protein kinase 12): biochemical pActivity 5.6
- GSK3A (glycogen synthase kinase 3 alpha): biochemical pActivity 4.7
- SRC (SRC proto-oncogene, non-receptor tyrosine kinase): biochemical pActivity 7.66
- ATG4B (autophagy related 4B cysteine peptidase): biochemical pActivity 8.1
- HCK (HCK proto-oncogene, Src family tyrosine kinase): biochemical pActivity 8.1
